Organism: Homo sapiens
Source: Harmonizome dataset Pathway Commons Protein-Protein Interactions
Set type: interacting protein
Association: protein-protein associations from low-throughput or high-throughput protein-protein interaction data
Measurement: association by data aggregation

Genes (428):
RPL29, KRT5, YWHAB, KANK2, MYH9, FLOT1, NUP205, SNRPD3, HSPG2, PFKL, KIDINS220, DDX6, IGF2BP3, RPL13A, CAPZA1, SND1, RPL7, HNRNPF, RPS7, RALY, H2AZ2, ACACA, RPL27A, HNRNPH2, CPSF7,
LSM12, BIN1, EIF5, COPE, DNAJB1, RTCB, TUBB4B, EPB41, NMI, CELF2, PSMG1, STX4, RBM12, KRT18, PSMC6, PSMB3, PSMD11, MCM3, NAA15, RAB5C, SET, EMG1, PTGES3, AARS1, PGAM5,
BROX, VPS28, LRBA, STXBP3, PLSCR1, CKAP5, PPP1CA, NDUFA9, MRPL13, FSCN1, EPS15L1, SLC3A2, LASP1, YWHAH, GLUD1, RPN1, PSMB5, PSMG2, NPM1, DHX30, AP1G1, BCR, FN1, CCT5, IPO5,
H2BC11, IQGAP1, CACYBP, SSB, BMP2K, HMGB1, ATP5F1A, SEC24C, NAPA, YWHAG, VAPA, EPS15, SEC61B, AP1B1, HSPA1B, UBE2L3, FLNA, CBX3, PSMA5, TFAM, ARPC3, RPL14, AP2A2, H1-5, RPS23,
GDI2, GALE, SNAP23, RPS16, FUS, NACA, GNAI3, DAB2, CDH3, POLR1C, GTPBP4, SRP14, MAP4, RAP2B, MRPS23, MCM6, ENO1, AFDN, RPL5, RPS24, HMGB2, KRT1, SUPT5H, RAB35, SYNCRIP,
ST13, YES1, SEC22B, NDUFA5, TLN1, SNRPA, MAPRE1, CORO1B, RPS10, PDHB, ACTBL2, ESYT1, TTC9C, CPNE1, YTHDF2, CFL1, ACTN4, SMCHD1, PDIA6, PRMT1, RUVBL2, APP, NDUFV2, DIMT1, XRCC6,
IGF2R, PKM, MPP1, PSMA6, SNRPE, PRPF4, ARPC4, NAPG, OLA1, ACTR3, PSMB2, QKI, RPL35, ACLY, APOBEC3C, LRRC59, STIP1, PRDX6, AP2S1, AP2M1, FEN1, TRAF2, H2AC1, ILF3, USP39,
RPL28, ARL2, DDX18, ITGA5, CORO1C, CNOT1, ARHGEF1, XRCC5, GGA2, RPS25, MRPS28, ESYT2, DENND1A, CLIC5, RPL24, MDN1, MSN, SF1, TK1, TRAP1, RAC1, SRSF1, HSPA8, EIF3F, SYNJ1,
RPA1, TTLL12, PPP2R1A, H2BC12L, RTRAF, EGFR, MYL12B, CDH1, DDX47, UBE2M, TKT, GSTO1, ATP6V1B2, MRPS6, GAR1, PAFAH1B2, RPL4, SLC25A1, MACF1, CCT2, SSBP1, ALDOA, KRT2, PHB1, RPL6,
EEF1B2, COMT, SF3B1, ITGAV, PCNA, CTNNB1, EIF4H, EIF2S3, EEF2, PI4KA, NUCLEOLIN, ANXA2, PDCD10, SF3A3, LGALS1, SUB1, NUP155, NUP210, ILK, AAK1, ZW10, BAG6, EIF4A1, VCL, GART,
CLNS1A, ANP32B, HSPA5, RPL36, AHNAK, PDAP1, VPS26A, CSNK2B, PRPS2, DDX1, PSMB1, BAG2, NDUFA2, ANXA1, UBC, HNRNPK, PDLIM5, LCP1, MRPS34, SRI, EIF3K, SEPTIN2, IMPDH2, HDAC1, RPS26,
PPID, STOM, NCBP1, EIF3B, LDHA, KRT36, EFTUD2, AIMP2, GMPS, VASP, SNRPB, RPL8, RCC1, ALDH1B1, KPNA2, POLR2C, AMPH, CLIC2, NHP2, SEPTIN9, VPS35, DIAPH1, PICALM, RPL12, KARS1,
ALYREF, SAR1A, PUF60, FDFT1, IDI1, RPL23A, ELAVL1, CNN2, PRMT5, FLNB, PAICS, PDCD5, NAT10, ARF6, RPL31, RAB7A, MDH2, CLTC, FERMT3, FCHO2, AP2A1, RPL10A, NUMB, MRTO4, CCT4,
RPS15, FAU, ZYX, KRT33A, RBBP4, TPM3, FLOT2, EIF5B, RPL21, CTNND1, RPLP2, COPB1, GSTK1, USP15, RCC2, IPO4, CAP1, PRPF19, NOP58, MYL4, KPNB1, TGM2, PSMD13, PA2G4, TARS1,
RAE1, FARSB, KRT10, TFRC, REPS1, MCM2, MASP1, KRT31, MEA1, PRDX3, GGA1, HMGA1, TUBB6, SRSF9, RPL15, HADHA, SEC23B, SCRIB, NDUFS3, YBX1, AKR1C1, SIPA1, MCCC2, ATP5F1B, YWHAE,
LDHB, HNRNPA2B1, BZW2, PFKP, SNRNP70, MYL6, CAPZB, ABCF1, PELP1, RSU1, CSNK2A1, PPP2CA, ITGB1, PSMA2, ERLIN2, ECPAS, EPN1, PGK1, NARS1, U2AF1, SRSF3, C1QBP, ACOT13, CPSF6, MYH10,
RPA2, ITGA4, SPTBN1, STON2, SMAP2, HNRNPDL, RNH1, UBE2N, G6PD, CRK, ATP5F1C, SNU13, PRKCB, RAB10, RAP1B, GLRX3, CAND1, AP2B1, DLD, YWHAQ, XPO1, TPR, QARS, PHGDH, YWHAZ,
DHX15, RAB11B, CLTB

Gene list: NECAP2
NECAP endocytosis associated 2. This gene likely encodes a member of the adaptin-ear-binding coat-associated protein family. Studies of a similar protein in rat suggest a role in clathrin-mediated endocytosis. Alternatively spliced transcript variants have been described. [provided by RefSeq, Feb 2009] (NCBI Entrez Gene Database, 55707)
Link: http://www.ncbi.nlm.nih.gov/gene/55707
